# ABL1 (ABL proto-oncogene 1, non-receptor tyrosine kinase)

Organism: Homo sapiens
Source: KEA3, Cheng.PPI library
Content: binding partners compiled by Cheng and colleagues

Interacting proteins (255):
ABI1, ABI2, ABL2, ABR, ACAP1, ACTA1, ADAM15, AHSG, AIRE, AKAP6, APBB1, APOL5, APP, ARHGAP17, ARHGEF11, ASAP1, ASB16, ATM, BAZ2A, BCAR1, BCL2L1, BCR, BIN1, BMP8B, BRCA1,
BRCA2, BRPF3, BTK, C3, C6, CABLES1, CABLES2, CASP9, CAST, CAV1, CBL, CCKBR, CD19, CD2AP, CDC27, CDK1, CDK5, CDKL5, CDKN1B, CDON, CELSR3, CENPA, CHRD, CKAP5, CNTFR,
CREB1, CRK, CRKL, CSMD2, CTNNB1, CTNND2, CUL7, DAAM1, DDB1, DDB2, DDX41, DENND2B, DKKL1, DLGAP1, DLGAP2, DLGAP3, DLGAP4, DLX4, DNASE1L2, DNM1, DNM2, DNM3, DOCK3, DOK1, DOK2,
DOK3, DUSP15, EFNA5, EFS, EGFR, ENAH, EP300, EPB41L3, EPHB2, EPS15, ERBB2, ERBB3, ERBB4, EVL, F2RL2, FAM110A, FLNA, FLNC, FOXF2, FYB1, FYN, G3BP2, GABBR1, GAD1, GNS,
GPR45, GPX1, GRB2, GRIN2D, GRIP2, GSTZ1, GSX2, GTF2IRD1, GTF3A, HCK, HCN2, HCN4, HEXA, HNRNPR, HOXC8, INPPL1, ITGB2, JAK1, JAK2, KIFC2, KIT, LIG3, LRBA, LRP2, LTBP2,
MAP4K1, MAP4K5, MAPT, MAVS, MDM2, MED14, MED25, MEPE, MIA2, MKI67, MSH5, MUC1, NBEA, NCK1, NCKAP5, NCKIPSD, NCSTN, NEDD9, NEK8, NFASC, NFS1, NKX2-1, NOTCH3, NPVF, NTRK1,
NXPH3, OGN, ORC1, OSBPL5, P2RX7, PAG1, PAK2, PAX3, PCDHA7, PDIA2, PIK3R1, PKD1, PLCG1, PLSCR1, POLD1, POLR2A, PPP3CA, PRDX1, PRICKLE3, PRKCD, PRKD1, PRKDC, PRX, PSTPIP1, PTPN1,
PTPN12, PTPN18, PTPN4, PTPN6, PXN, RAD51, RAD52, RAD9A, RAN, RAPGEF1, RASA1, RB1, RFX1, RGS20, RIMS1, RIN1, RIN3, ROBO1, ROS1, RTL8C, RTN4, SCARF2, SELENON, SEMA7A, SF3B4,
SFN, SH3BP1, SHANK3, SHB, SHD, SHE, SLC22A3, SLC24A1, SLC9A2, SNX12, SNX17, SNX3, SNX8, SORBS1, SORBS2, SORBS3, SOS2, SP1, SPRR2A, SRC, SUV39H2, SYNJ2, TERF1, TERT, TGOLN2,
TLN2, TMEM74B, TMPO, TOP1, TP53, TP73, TRAF6, TRIM39, TSKS, TUB, TULP4, UHMK1, VAV1, VPREB1, VPS13A, WASF1, WASF2, WASL, WNK2, XRCC6, YAP1, YTHDC1, YWHAB, YWHAE, YWHAG,
YWHAH, YWHAQ, YWHAZ, ZAP70, ZDHHC16
